Organism: Xenopus laevis
Source: Alliance of Genome Resources disease annotations
Evidence codes: IEA electronic annotation

Associated genes (6):
- ptges3.L (prostaglandin E synthase 3 L homeolog): marker via orthology, IEA based on PTGES3 (Hsa)
- mgmt.S (O-6-methylguanine-DNA methyltransferase S homeolog): implicated via orthology, IEA based on MGMT (Hsa)
- rb1.S (retinoblastoma 1 S homeolog): implicated via orthology, IEA based on RB1 (Hsa)
- ptges3.S (prostaglandin E synthase 3 S homeolog): marker via orthology, IEA based on PTGES3 (Hsa)
- mgmt.L (O-6-methylguanine-DNA methyltransferase L homeolog): implicated via orthology, IEA based on MGMT (Hsa)
- egf.L (epidermal growth factor L homeolog): implicated via orthology, IEA based on EGF (Hsa)

Disease: oligodendroglioma
A relatively slow-growing glioma that is derived from oligodendrocytes and tends to occur in the cerebral hemispheres, thalamus, or lateral ventricle. They may present at any age, but are most frequent in the third to fifth decades, with an earlier incidence peak in the first decade. Histologically, these tumors are encapsulated, relatively avascular, and tend to form cysts and microcalcifications. Neoplastic cells tend to have small round nuclei surrounded by unstained nuclei. The tumors may vary from well-differentiated to highly anaplastic forms. (From DeVita et al., Cancer: Principles and Practice of Oncology, 5th ed, p2052; Adams et al., Principles of Neurology, 6th ed, p655)
Identifier: DOID:3181
Synonyms: oligodendroblastoma; oligodendroblastomas; oligodendroglial neoplasm; oligodendroglial tumor; oligodendrogliomas; well differentiated oligodendroglioma
Parent terms: is a high grade glioma
